# (S)-2-(5-amino-1-(5-phospho-D-ribosyl)imidazole-4-carboxamido) succinate lyase (fumarate-forming) activity

Organism: Gallus gallus
Source: Gene Ontology annotations
Aspect: molecular function
Evidence codes: IBA biological aspect of ancestor; IEA electronic annotation; TAS traceable author statement

Catalysis of the reaction: (S)-2-(5-amino-1-(5-phospho-D-ribosyl)imidazole-4-carboxamido)succinate = fumarate + 5-amino-1-(5-phospho-D-ribosyl)imidazole-4-carboxamide.

Genes annotated directly (1):
- ADSL (adenylosuccinate lyase): enables, TAS; IBA; IEA

Identifier: GO:0070626
Parent terms: is a amidine-lyase activity
